Compound: PIRETANIDE
Species: Homo sapiens
Database: Probes & Drugs

Targets (10):
- SLC6A4 (solute carrier family 6 member 4): biochemical pActivity 6.04
- LMNA (lamin A/C): biochemical pActivity 8.4
- HSD17B10 (hydroxysteroid 17-beta dehydrogenase 10): biochemical pActivity 4.9
- SLC12A2 (solute carrier family 12 member 2): inhibitor; biochemical pActivity 5.62
- ALDH1A1 (aldehyde dehydrogenase 1 family member A1): biochemical pActivity 5.05
- KDM4E (lysine demethylase 4E): biochemical pActivity 4.9
- SLC12A1 (solute carrier family 12 member 1): inhibitor; biochemical pActivity 5.97
- HPGD (15-hydroxyprostaglandin dehydrogenase): biochemical pActivity 4.85
- HIF1A (hypoxia inducible factor 1 subunit alpha): biochemical pActivity 6.0
- USP2 (ubiquitin specific peptidase 2): biochemical pActivity 5.1
